Phenotypic abnormality
Homo sapiens, Human Phenotype Ontology gene annotations

A phenotypic abnormality.

Identifier: HP:0000118
Synonyms: Organ abnormality
Parent terms: is a All
Child terms with annotated genes: Abnormality of the genitourinary system (2839); Abnormality of head or neck (3515); Abnormality of the eye (3261); Abnormality of the ear (2569); Abnormality of the nervous system (4184); Abnormality of the breast (468); Abnormality of the endocrine system (1534); Abnormality of prenatal development or birth (1111); Growth abnormality (2769); Abnormality of the integument (2698); Abnormality of the voice (498); Abnormality of the cardiovascular system (2967); Abnormality of blood and blood-forming tissues (1580); Abnormality of metabolism/homeostasis (2787); Abnormality of the respiratory system (2285); Neoplasm (1007); Abnormality of the immune system (2242); Abnormality of the digestive system (3149); Constitutional symptom (1352); Abnormal cellular phenotype (751); Abnormality of the musculoskeletal system (3954); Abnormality of limbs (2597); Abnormality of the thoracic cavity (61)
Further genes annotated only to more specific terms: 5217

Genes with this phenotype in their diseases (57):
- FANCM (FA complementation group M): Male infertility with azoospermia or oligozoospermia due to single gene mutation (ORPHA:399805, very frequent)
- WDR11 (WD repeat domain 11): Normosmic congenital hypogonadotropic hypogonadism (ORPHA:432, very frequent)
- GCNA (germ cell nuclear acidic peptidase): Male infertility with azoospermia or oligozoospermia due to single gene mutation (ORPHA:399805, very frequent)
- DUSP6 (dual specificity phosphatase 6): Normosmic congenital hypogonadotropic hypogonadism (ORPHA:432, very frequent)
- CCDC34 (coiled-coil domain containing 34): Male infertility with azoospermia or oligozoospermia due to single gene mutation (ORPHA:399805, very frequent)
- MOV10L1 (Mov10 like RNA helicase 1): Male infertility with azoospermia or oligozoospermia due to single gene mutation (ORPHA:399805, very frequent)
- TACR3 (tachykinin receptor 3): Normosmic congenital hypogonadotropic hypogonadism (ORPHA:432, very frequent)
- SPAG17 (sperm associated antigen 17): Male infertility with azoospermia or oligozoospermia due to single gene mutation (ORPHA:399805, very frequent)
- NSMF (NMDA receptor synaptonuclear signaling and neuronal migration factor): Normosmic congenital hypogonadotropic hypogonadism (ORPHA:432, very frequent)
- SHOC1 (shortage in chiasmata 1): Male infertility with azoospermia or oligozoospermia due to single gene mutation (ORPHA:399805, very frequent)
- RPL10L (ribosomal protein L10 like): Male infertility with azoospermia or oligozoospermia due to single gene mutation (ORPHA:399805, very frequent)
- DNAH10 (dynein axonemal heavy chain 10): Male infertility with azoospermia or oligozoospermia due to single gene mutation (ORPHA:399805, very frequent)
- CFTR (CF transmembrane conductance regulator): Male infertility with azoospermia or oligozoospermia due to single gene mutation (ORPHA:399805, very frequent)
- FGF17 (fibroblast growth factor 17): Normosmic congenital hypogonadotropic hypogonadism (ORPHA:432, very frequent)
- FBXO43 (F-box protein 43): Male infertility with azoospermia or oligozoospermia due to single gene mutation (ORPHA:399805, very frequent)
- PROKR2 (prokineticin receptor 2): Normosmic congenital hypogonadotropic hypogonadism (ORPHA:432, very frequent)
- FGF8 (fibroblast growth factor 8): Normosmic congenital hypogonadotropic hypogonadism (ORPHA:432, very frequent)
- SOHLH1 (spermatogenesis and oogenesis specific basic helix-loop-helix 1): Male infertility with azoospermia or oligozoospermia due to single gene mutation (ORPHA:399805, very frequent)
- RNF212 (ring finger protein 212): Male infertility with azoospermia or oligozoospermia due to single gene mutation (ORPHA:399805, very frequent)
- GNRHR (gonadotropin releasing hormone receptor): Normosmic congenital hypogonadotropic hypogonadism (ORPHA:432, very frequent)
- TEX15 (testis expressed 15, meiosis and synapsis associated): Male infertility with azoospermia or oligozoospermia due to single gene mutation (ORPHA:399805, very frequent)
- STAG3 (STAG3 cohesin complex component): Male infertility with azoospermia or oligozoospermia due to single gene mutation (ORPHA:399805, very frequent)
- TDRD9 (tudor domain containing 9): Male infertility with azoospermia or oligozoospermia due to single gene mutation (ORPHA:399805, very frequent)
- GNRH1 (gonadotropin releasing hormone 1): Normosmic congenital hypogonadotropic hypogonadism (ORPHA:432, very frequent)
- RBBP7 (RB binding protein 7, chromatin remodeling factor): Male infertility with azoospermia or oligozoospermia due to single gene mutation (ORPHA:399805, very frequent)
- MEIOB (meiosis specific with OB-fold): Male infertility with azoospermia or oligozoospermia due to single gene mutation (ORPHA:399805, very frequent)
- CATIP (ciliogenesis associated TTC17 interacting protein): Male infertility with azoospermia or oligozoospermia due to single gene mutation (ORPHA:399805, very frequent)
- TMEM185A (transmembrane protein 185A): FRAXF syndrome (ORPHA:100974, very rare)
- SYCP3 (synaptonemal complex protein 3): Male infertility with azoospermia or oligozoospermia due to single gene mutation (ORPHA:399805, very frequent)
- FGFR1 (fibroblast growth factor receptor 1): Normosmic congenital hypogonadotropic hypogonadism (ORPHA:432, very frequent)
- NR5A1 (nuclear receptor subfamily 5 group A member 1): Male infertility with azoospermia or oligozoospermia due to single gene mutation (ORPHA:399805, very frequent)
- MSH5 (mutS homolog 5): Male infertility with azoospermia or oligozoospermia due to single gene mutation (ORPHA:399805, very frequent)
- CT55 (cancer/testis antigen 55): Male infertility with azoospermia or oligozoospermia due to single gene mutation (ORPHA:399805, very frequent)
- DNHD1 (dynein heavy chain domain 1): Male infertility with azoospermia or oligozoospermia due to single gene mutation (ORPHA:399805, very frequent)
- TAF4B (TATA-box binding protein associated factor 4b): Male infertility with azoospermia or oligozoospermia due to single gene mutation (ORPHA:399805, very frequent)
- EMX2 (empty spiracles homeobox 2): Normosmic congenital hypogonadotropic hypogonadism (ORPHA:432, very frequent)
- KLHL10 (kelch like family member 10): Male infertility with azoospermia or oligozoospermia due to single gene mutation (ORPHA:399805, very frequent)
- SPRY4 (sprouty RTK signaling antagonist 4): Normosmic congenital hypogonadotropic hypogonadism (ORPHA:432, very frequent)
- KISS1R (KISS1 receptor): Normosmic congenital hypogonadotropic hypogonadism (ORPHA:432, very frequent)
- PROK2 (prokineticin 2): Normosmic congenital hypogonadotropic hypogonadism (ORPHA:432, very frequent)
- PNLDC1 (PARN like ribonuclease domain containing exonuclease 1): Male infertility with azoospermia or oligozoospermia due to single gene mutation (ORPHA:399805, very frequent)
- NANOS1 (nanos C2HC-type zinc finger 1): Male infertility with azoospermia or oligozoospermia due to single gene mutation (ORPHA:399805, very frequent)
- TERB1 (telomere repeat binding bouquet formation protein 1): Male infertility with azoospermia or oligozoospermia due to single gene mutation (ORPHA:399805, very frequent)
- TEX11 (testis expressed 11): Male infertility with azoospermia or oligozoospermia due to single gene mutation (ORPHA:399805, very frequent)
- SPINK2 (serine peptidase inhibitor Kazal type 2): Male infertility with azoospermia or oligozoospermia due to single gene mutation (ORPHA:399805, very frequent)
- ZSWIM7 (zinc finger SWIM-type containing 7): Male infertility with azoospermia or oligozoospermia due to single gene mutation (ORPHA:399805, very frequent)
- TERB2 (telomere repeat binding bouquet formation protein 2): Male infertility with azoospermia or oligozoospermia due to single gene mutation (ORPHA:399805, very frequent)
- SYCE1 (synaptonemal complex central element protein 1): Male infertility with azoospermia or oligozoospermia due to single gene mutation (ORPHA:399805, very frequent)
- XRCC2 (X-ray repair cross complementing 2): Male infertility with azoospermia or oligozoospermia due to single gene mutation (ORPHA:399805, very frequent)
- NHLH2 (nescient helix-loop-helix 2): Normosmic congenital hypogonadotropic hypogonadism (ORPHA:432, very frequent)
- TEX14 (testis expressed 14, intercellular bridge forming factor): Male infertility with azoospermia or oligozoospermia due to single gene mutation (ORPHA:399805, very frequent)
- HS6ST1 (heparan sulfate 6-O-sulfotransferase 1): Normosmic congenital hypogonadotropic hypogonadism (ORPHA:432, very frequent)
- CHD7 (chromodomain helicase DNA binding protein 7): Normosmic congenital hypogonadotropic hypogonadism (ORPHA:432, very frequent)
- TAC3 (tachykinin precursor 3): Normosmic congenital hypogonadotropic hypogonadism (ORPHA:432, very frequent)
- PDHA2 (pyruvate dehydrogenase E1 subunit alpha 2): Male infertility with azoospermia or oligozoospermia due to single gene mutation (ORPHA:399805, very frequent)
- ZMYND15 (zinc finger MYND-type containing 15): Male infertility with azoospermia or oligozoospermia due to single gene mutation (ORPHA:399805, very frequent)
- KISS1 (KiSS-1 metastasis suppressor): Normosmic congenital hypogonadotropic hypogonadism (ORPHA:432, very frequent)
